termination of RNA polymerase I transcription
Caenorhabditis elegans, Gene Ontology annotations

A transcription termination process that completes the production of a ribosomal RNA transcript. RNAP I termination requires binding of a terminator protein to specific sequences downstream of the transcription unit.

Identifier: GO:0006363
Synonyms: RNA polymerase I transcription termination; transcription termination from Pol I promoter; transcription termination from RNA polymerase I promoter
Parent terms: is a DNA-templated transcription termination; part of transcription by RNA polymerase I
Aspect: biological process
Evidence codes: IBA biological aspect of ancestor; NAS non-traceable author statement

Genes annotated directly (11):
- rpac-19 (putative DNA-directed RNA polymerases I and III subunit RPAC2): involved in, NAS PMID:36941254
- rpac-40 (DNA-directed RNA polymerases I and III subunit RPAC1): involved in, NAS PMID:36941254
- rpb-10 (DNA-directed RNA polymerases I, II, and III subunit RPABC5): involved in, NAS PMID:36941254
- rpb-12 (DNA-directed RNA polymerases I, II, and III subunit RPABC4): involved in, NAS PMID:36941254
- rpb-5 (DNA-directed RNA polymerases I, II, and III subunit RPABC1): involved in, NAS PMID:36941254
- rpb-6 (putative DNA-directed RNA polymerases I, II, and III subunit RPABC2): involved in, NAS PMID:36941254
- rpb-8 (putative DNA-directed RNA polymerases I, II, and III subunit RPABC3): involved in, NAS PMID:36941254
- rpoa-1 (DNA-directed RNA polymerase I subunit RPA1;DNA-directed RNA polymerase subunit): involved in, NAS PMID:36941254
- rpoa-12 (DNA-directed RNA polymerase subunit): involved in, NAS PMID:36941254; IBA
- rpoa-2 (DNA-directed RNA polymerase I subunit RPA2 homolog): involved in, NAS PMID:36941254
- rpoa-49 (RNA polymerase I associated factor, A49-like protein): involved in, NAS PMID:36941254

Complexes and other annotated entities (1):
- DNA-directed RNA polymerase I complex: involved in, NAS PMID:36941254
